Organism: Homo sapiens
Source: miEAA, miRBase Cluster precursor

microRNAs (2):
hsa-mir-4433a, hsa-mir-4433b

microRNA set: chr2 64340747 64340839
